Anaplasma marginale str. Florida: curated Gene Ontology annotations
Source: UniProt-GOA
Evidence codes: EXP inferred from experiment; IDA direct assay

actin filament binding (molecular function, GO:0051015)
- aaaP1 (Appendage-associated protein): enables, IDA PMID:15557651

extracellular region (cellular component, GO:0005576)
- aaaP1: located in, EXP PMID:15557651

symbiont-containing vacuole (cellular component, GO:0020003)
- aaaP1: located in, IDA PMID:15557651

biological process involved in interaction with host (biological process, GO:0051701)
- aaaP1: involved in, IDA PMID:15557651
